GO term: kinetochore microtubule
Species: Mus musculus
Database: Gene Ontology annotations
Description: Any of the spindle microtubules that attach to the kinetochores of chromosomes by their plus ends, and maneuver the chromosomes during mitotic or meiotic chromosome segregation.
Identifier: GO:0005828
Synonyms: pole-to-kinetochore microtubule
Parent terms: is a spindle microtubule
Aspect: cellular component
Evidence codes: IBA biological aspect of ancestor; IEA electronic annotation; ISO sequence orthology; ISS sequence or structural similarity

Genes annotated directly (7):
- Bbln (bublin coiled coil protein): colocalizes with, ISO
- Cenpe (centromere protein E): located in, ISO
- Chmp4b (charged multivesicular body protein 4B): located in, ISO
- Kif18a (kinesin family member 18A): located in, ISS; IEA; ISO
- Kntc1 (kinetochore associated 1): is active in, IBA | located in, IEA; ISO
- Rab11a (RAB11A, member RAS oncogene family): colocalizes with, IEA; ISO
- Zw10 (zw10 kinetochore protein): is active in, IBA | located in, ISS; IEA; ISO

Genes annotated directly: located in, IEA; ISO (9):
Chmp2a, Chmp7, Chmp1b, Chmp3, Chmp4c, Chmp6, Chmp2b, Chmp5, Chmp1a
